optic atrophy 12
Caenorhabditis elegans, Alliance of Genome Resources disease annotations

An optic atrophy that is characterized by slowly progressive visual impairment with onset usually in the first decade and that has material basis in heterozygous mutation in the AFG3L2 gene on chromosome 18p11.

Identifier: DOID:0080840
Synonyms: OPA12
Parent terms: is a autosomal dominant disease; is a Hereditary Optic Atrophies
Evidence codes: IEA electronic annotation

Associated genes (1):
- spg-7 (AFG3-like protein spg-7): implicated via orthology, IEA based on AFG3 (Sce), AFG3L2 (Hsa), YTA12 (Sce)
